Canis lupus: curated Gene Ontology annotations
Source: UniProt-GOA
Evidence codes: ISS sequence or structural similarity

mitochondrial inner membrane (cellular component, GO:0005743)
- MT-ND5 (NADH-ubiquinone oxidoreductase chain 5): located in, ISS
- MT-ND4 (NADH-ubiquinone oxidoreductase chain 4): located in, ISS
- MT-CO2 (Cytochrome c oxidase subunit 2): located in, ISS
- MT-CYB (Cytochrome b): located in, ISS
- MT-CO1 (Cytochrome c oxidase subunit 1): located in, ISS
- MT-ND3 (NADH-ubiquinone oxidoreductase chain 3): located in, ISS
- MT-CO3 (Cytochrome c oxidase subunit 3): located in, ISS
- MT-ND2 (NADH-ubiquinone oxidoreductase chain 2): located in, ISS
- MT-ND4L (NADH-ubiquinone oxidoreductase chain 4L): located in, ISS
- MT-ND6 (NADH-ubiquinone oxidoreductase chain 6): located in, ISS

proton-transporting ATP synthase complex (cellular component, GO:0045259)
- MT-ATP6 (ATP synthase F(0) complex subunit a): part of, ISS
- MT-ATP8 (ATP synthase F(0) complex subunit 8): part of, ISS

respiratory chain complex I (cellular component, GO:0045271)
- MT-ND4L: part of, ISS

respiratory chain complex IV (cellular component, GO:0045277)
- MT-CO2: part of, ISS
- MT-CO1: part of, ISS
- MT-CO3: part of, ISS

17-hydroxyprogesterone 21-hydroxylase activity (molecular function, GO:0103069)
- CYP21 (Steroid 21-hydroxylase): enables, ISS

NADH dehydrogenase (ubiquinone) activity (molecular function, GO:0008137)
- MT-ND5: enables, ISS
- MT-ND4: enables, ISS
- MT-ND3: enables, ISS
- MT-ND2: enables, ISS
- MT-ND4L: enables, ISS
- MT-ND6: enables, ISS

cytochrome-c oxidase activity (molecular function, GO:0004129)
- MT-CO2: enables, ISS; contributes to, ISS
- MT-CO1: enables, ISS; contributes to, ISS
- MT-CO3: enables, ISS

progesterone 21-hydroxylase activity (molecular function, GO:0106309)
- CYP21: enables, ISS

proton channel activity (molecular function, GO:0015252)
- MT-ATP6: enables, ISS

steroid hydroxylase activity (molecular function, GO:0008395)
- CYP21: enables, ISS

mitochondrial electron transport, NADH to ubiquinone (biological process, GO:0006120)
- MT-ND5: involved in, ISS
- MT-ND4: involved in, ISS
- MT-ND3: involved in, ISS
- MT-ND2: involved in, ISS
- MT-ND6: involved in, ISS

mitochondrial respiratory chain complex I assembly (biological process, GO:0032981)
- MT-ND5: involved in, ISS
- MT-ND4: involved in, ISS
- MT-ND2: involved in, ISS
- MT-ND6: involved in, ISS

proton motive force-driven ATP synthesis (biological process, GO:0015986)
- MT-ATP6: involved in, ISS

proton transmembrane transport (biological process, GO:1902600)
- MT-ATP6: involved in, ISS

respiratory chain complex IV assembly (biological process, GO:0008535)
- MT-CO3: involved in, ISS

steroid metabolic process (biological process, GO:0008202)
- CYP21: involved in, ISS
